Gene list: transcription factor TFIID complex (GO:0005669)
Species: Caenorhabditis elegans
Database: WormEnrichr library Coexpression Predicted GO Cellular Component 2018
Set type: genes predicted for the term from their co-expression with genes already linked to it

Genes (12):
act-2, cyb-1, dscc-1, efl-1, icp-1, mcm-4, mrg-1, pcn-1, rfc-3, rtfo-1, sut-6, zen-4
